Organism: Macaca mulatta
Source: Gene Ontology annotations
Aspect: molecular function
Evidence codes: IEA electronic annotation

Genes annotated directly (1):
- CEPT1: enables, IEA

GO term: 1-alkenyl-2-acylglycerol choline phosphotransferase activity
Catalysis of the reaction: 1-alkenyl-2-acylglycerol + CDP-choline = plasmenylcholine + CMP.
Identifier: GO:0047359
Parent terms: is a phosphotransferase activity, for other substituted phosphate groups
